selenocysteine lyase activity
Escherichia coli K-12, Gene Ontology annotations

Catalysis of the reaction: L-selenocysteine + reduced acceptor = hydrogen selenide + L-alanine + acceptor.

Identifier: GO:0009000
Parent terms: is a carbon-sulfur lyase activity
Aspect: molecular function
Evidence codes: EXP inferred from experiment; IDA direct assay; IEA electronic annotation; NAS non-traceable author statement

Genes annotated directly (3):
- iscS (cysteine desulfurase IscS): enables, IDA PMID:10739946
- sufS (L-cysteine desulfurase): enables, IDA PMID:10329673; NAS PMID:10329673; IEA
- csdA (cysteine sulfinate desulfinase): enables, EXP PMID:9278392; IEA

Complexes and other annotated entities (2):
- csdA L-cysteine desulfurase complex: enables, IDA PMID:9278392
- L-cysteine desulfurase complex: enables, IDA PMID:10739946
